ZNF219 (zinc finger protein 219)
Homo sapiens, ChEA3 tissue library, breast

Content: genes co-expressed with the factor in samples of this tissue

Co-expressed genes (300):
LRP3 BOK SCRN2 PALM MED16 PNPLA2 VPS51 AL513122.2 SYNPO ARHGEF40 ITGA7 LRP5 BTBD2 MXD4 AGPAT2 AOC3 ACADS RASIP1 RNPEPL1 LIPE CTIF KANK3 WDTC1 KIF26A ZNF865
TNS1 FKBP8 SEMA3G TRARG1 SCAP TMEM129 ASPNAT ZNF524 CEBPA PLIN4 LRP10 WDR81 ZNF358 MAP3K11 HSPG2 FAM234A ZDHHC1 GNA11 NPR1 STK11 CTDSP1 DGCR2 LZTS2 RETSAT HSPB6
IRF2BP1 PNMA8B DAB2IP PLEKHM2 PIP5K1C LTBP4 CIC TRIM8 FBXW5 GPD1 LTBP3 TNS2 PLIN1 PACS2 CASKIN2 POLRMT CEP170B SIX5 HSPA12B TNXB SORBS3 AC255361.1 ARMC5 SLC27A1 KCNIP2
TLE2 DOCK6 GDPD5 ABHD17A PKDCC C14orf180 PRR5 SORBS1 DGAT2 MYO1C NCKAP5L ZBTB47 VWF LRP1 AVPR2 FBXW4 PFKL LIMS2 TEF ARVCF HSPB7 PC SCN4B ADGRA2 DTX1
ARHGEF10L CTBP1 CX3CL1 PHLDB1 TBKBP1 PSKH1 MAP1S CYB5R3 NOTCH4 MOCS1 DCHS1 SLC29A4 NOTCH3 MCAM PWWP2B CIDEC PPP1R12C NATD1 ARID5A TESK1 SUN2 ITIH5 FLYWCH1 EFS SPRYD3
PLEKHA4 CHPF MAP3K6 UBXN6 FZR1 GYG2 OBSL1 INTS1 ZNF628 PHLDA3 NLRX1 PLEKHH3 AGAP3 EML3 ADRA2A C1orf115 CD300LG RP11-958N24.1 RNF31 TLE5 ZYX ZNF282 C1QTNF1 RAB43 TIE1
WDR24 CBX7 FURIN ANKRD65 SCAF1 EHD2 MGLL VEGFB FIZ1 MRAS RAB11B NDRG2 ARHGEF15 CDH5 GLIS2 LYNX1 IRS2 CARD10 CSNK1G2 SRF CIDEA NUCB1 MEX3D ADIPOQ ATP13A2
TFE3 SHC2 ZER1 SNTA1 ZNF213 TMEM37 AQP7 ACTR1B DMWD LEP ZNF205 RASD1 ALDH4A1 CTD-2135J3.4 PTPRS TBC1D9B TAB1 NFIC LPL SLC38A10 ACACB CAMTA2 TMEM259 AP5B1 STK25
SLC7A10 MBD3 ARSA EGFL7 AQP1 HDAC5 AMDHD2 ENG FNDC4 PLXNB2 C2CD4C PICK1 LMOD1 ALDH1L1 SLC66A2 AHDC1 NISCH PKD1 MIER2 LAMB2 GPX3 PKD1P1 DLL4 SLC12A4 DGKZ
STRN4 EXOC3L1 KIF1C MAPRE3 PGAP6 KRABD3 CYGB RBPMS EPN1 NGFR TPPP DGKQ PCDH12 CNTFR SLC25A1 MIDN FHIP2B PEX10 LMF2 FASTK STAT5A ADAMTS5 PFKFB1 GAA CD248
FES PDE2A IRX1 NCOR2 SSBP4 UNC45A BCR SOX18 ZBTB7A PRAG1 WBP1 NOS3 ZBTB22 PRX AGRN HDAC7 ZBTB4 NEURL4 GTPBP6 FRMD8 PIGQ DEPP1 ZC3H7B BCAR1 CD81
CSRP1 LHPP GORASP1 SKI ZBTB7B ROBO4 CAPN10 AP1B1 MEGF8 EPHB4 FBXL19 ZNF837 USP19 CDK9 ZNF777 PLEKHG6 ERF CDC42EP1 RAB11FIP3 TRABD2B RAI2 ANGPTL2 HPS1 ARHGEF17 TGFB1I1
